dilated cardiomyopathy 1Z
Xenopus tropicalis, Alliance of Genome Resources disease annotations

A dilated cardiomyopathy that has material basis in mutation in the TNNC1 gene on chromosome 3p.

Identifier: DOID:0110434
Synonyms: CMD1Z
Parent terms: is a monogenic disease; is a dilated cardiomyopathy
Evidence codes: IEA electronic annotation

Associated genes (1):
- tnnc1 (troponin C1, slow skeletal and cardiac type): implicated via orthology, IEA based on TNNC1 (Hsa)
